# Hyperlysinemia I, Familial

Organism: Homo sapiens
Source: PathWhiz, Enrichment Map gene sets

Genes (13):
AADAT, AASS, ACAT1, ALDH7A1, DHTKD1, DLD, DLST, ECHS1, GCDH, HADH, PIPOX, SLC25A2, SLC7A2

Identifier: PW000503
